microRNA set: GO0019934 cgmp mediated signaling
Species: Homo sapiens
Database: miEAA, miRWalk GO mature

microRNAs (5):
hsa-miR-26b-5p hsa-miR-155-5p hsa-miR-335-5p hsa-miR-192-5p hsa-miR-128-3p
